Organism: Homo sapiens
Source: Probes & Drugs

Targets (5):
- ALDH1A1 (aldehyde dehydrogenase 1 family member A1): biochemical pActivity 4.65
- FFP: biochemical pActivity 5.4
- KDM4E (lysine demethylase 4E): biochemical pActivity 4.55
- PKM (pyruvate kinase M1/2): biochemical pActivity 5.05
- RORC (RAR related orphan receptor C): biochemical pActivity 5.15

Compound: PD232595
